cortical granule
Danio rerio, Gene Ontology annotations

A secretory vesicle that is stored under the cell membrane of an egg. These vesicles fuse with the egg plasma membrane as part of egg activation and are part of the block to polyspermy.

Identifier: GO:0060473
Parent terms: is a secretory granule
Aspect: cellular component
Evidence codes: IDA direct assay; IEA electronic annotation

Genes annotated directly (1):
- stau1 (staufen double-stranded RNA binding protein 1): located in, IDA PMID:30103945

Genes annotated directly: located in, IEA (5):
calr calr3b hexb myh9a myh9b
